Crohn's disease
Caenorhabditis elegans, Alliance of Genome Resources disease annotations

An intestinal disease that involves inflammation located in intestine.

Identifier: DOID:8778
Synonyms: Crohn's disease of colon; Crohn's disease of large bowel; Crohn's enteritis; Crohn disease; Crohns disease; granulomatous colitis
Parent terms: is a inflammatory bowel disease
Child terms with annotated genes: ileitis (2)
Evidence codes: IEA electronic annotation

Associated genes (88):
- acr-10 (AcetylCholine Receptor): marker via orthology, IEA based on CHRNA7 (Hsa)
- acr-11 (AcetylCholine Receptor): marker via orthology, IEA based on CHRNA7 (Hsa)
- acr-14 (AcetylCholine Receptor): marker via orthology, IEA based on CHRNA7 (Hsa)
- acr-15 (Acetylcholine receptor subunit alpha-type acr-15): marker via orthology, IEA based on CHRNA7 (Hsa)
- acr-16 (Acetylcholine receptor subunit alpha-type acr-16): marker via orthology, IEA based on CHRNA7 (Hsa)
- acr-19 (AcetylCholine Receptor): marker via orthology, IEA based on CHRNA7 (Hsa)
- acr-25 (AcetylCholine Receptor): marker via orthology, IEA based on CHRNA7 (Hsa)
- acr-7 (Acetylcholine receptor subunit alpha-type acr-7): marker via orthology, IEA based on CHRNA7 (Hsa)
- acr-9 (AcetylCholine Receptor): marker via orthology, IEA based on CHRNA7 (Hsa)
- aqp-1 (Aquaporin): marker via orthology, IEA based on AQP7 (Hsa)
- aqp-2 (Aquaporin-9): marker via orthology, IEA based on AQP7 (Hsa)
- aqp-3 (Aquaporin-3): marker via orthology, IEA based on AQP7 (Hsa)
- aqp-7 (Aquaporin-9): marker via orthology, IEA based on AQP7 (Hsa)
- aqp-8 (Aquaporin-9): marker via orthology, IEA based on AQP7 (Hsa)
- asic-1 (Degenerin-like protein asic-1): marker via orthology, IEA based on Scnn1a (Rno), Scnn1b (Rno)
- asic-2 (Degenerin-like protein asic-2): marker via orthology, IEA based on Scnn1a (Rno), Scnn1b (Rno)
- B0205.4 (L-Fucosyltransferase): implicated via orthology, IEA based on FUT2 (Hsa)
- bli-3 (Dual oxidase 1): marker via orthology, IEA based on DUOX2 (Hsa)
- C05C9.1 (BPI2 domain-containing protein): implicated via orthology, IEA based on BPI (Hsa)
- C06G1.1 (Lipid-binding serum glycoprotein C-terminal domain-containing protein): implicated via orthology, IEA based on BPI (Hsa)
- cyp-13A1 (Putative cytochrome P450 CYP13A1): marker via orthology, IEA based on CYP3A5 (Hsa)
- cyp-13A10 (Putative cytochrome P450 CYP13A10): marker via orthology, IEA based on CYP3A5 (Hsa)
- cyp-13A11 (Cytochrome P450): marker via orthology, IEA based on CYP3A5 (Hsa)
- cyp-13A12 (Cytochrome P450): marker via orthology, IEA based on CYP3A5 (Hsa)
- cyp-13A2 (Putative cytochrome P450 CYP13A2): marker via orthology, IEA based on CYP3A5 (Hsa)
- cyp-13A3 (Putative cytochrome P450 CYP13A3): marker via orthology, IEA based on CYP3A5 (Hsa)
- cyp-13A4 (Putative cytochrome P450 CYP13A4): marker via orthology, IEA based on CYP3A5 (Hsa)
- cyp-13A5 (Putative cytochrome P450 CYP13A5): marker via orthology, IEA based on CYP3A5 (Hsa)
- cyp-13A6 (Putative cytochrome P450 CYP13A6): marker via orthology, IEA based on CYP3A5 (Hsa)
- cyp-13A7 (Putative cytochrome P450 CYP13A7): marker via orthology, IEA based on CYP3A5 (Hsa)
- cyp-13A8 (Putative cytochrome P450 CYP13A8): marker via orthology, IEA based on CYP3A5 (Hsa)
- cyp-13B1 (Putative cytochrome P450 cyp-13B1): marker via orthology, IEA based on CYP3A5 (Hsa)
- cyp-13B2 (Cytochrome P450): marker via orthology, IEA based on CYP3A5 (Hsa)
- cyp-25A3 (Cytochrome P450): marker via orthology, IEA based on CYP3A5 (Hsa)
- cyp-25A4 (Cytochrome P450): marker via orthology, IEA based on CYP3A5 (Hsa)
- deg-1 (Degenerin deg-1): marker via orthology, IEA based on Scnn1a (Rno), Scnn1b (Rno)
- del-1 (Amiloride-sensitive sodium channel subunit alpha;Degenerin del-1): marker via orthology, IEA based on Scnn1a (Rno), Scnn1b (Rno)
- del-4 (Amiloride-sensitive sodium channel): marker via orthology, IEA based on Scnn1a (Rno), Scnn1b (Rno)
- dhrr-1 (G_PROTEIN_RECEP_F2_4 domain-containing protein): marker via orthology, IEA based on VIPR1 (Hsa)
- duox-2 (NAD(P)H oxidase (H2O2-forming)): marker via orthology, IEA based on DUOX2 (Hsa)
- eat-2 (Neuronal acetylcholine receptor subunit eat-2): marker via orthology, IEA based on CHRNA7 (Hsa)
- gpx-3 (Glutathione peroxidase 3): marker via orthology, IEA based on GPX1 (Hsa)
- gst-10 (Glutathione S-transferase P 10;glutathione transferase): implicated via orthology, IEA based on GSTM1 (Hsa)
- gst-23 (Glutathione S-transferase): implicated via orthology, IEA based on GSTM1 (Hsa)
- let-756 (Protein let-756): marker via orthology, IEA based on FGF7 (Hsa)
- mec-10 (Degenerin mec-10): marker via orthology, IEA based on Scnn1a (Rno), Scnn1b (Rno)
- mec-4 (Degenerin mec-4): marker via orthology, IEA based on Scnn1a (Rno), Scnn1b (Rno)
- mec-6 (Mechanosensory abnormality protein 6): marker via orthology, IEA based on PON1 (Hsa), PON3 (Hsa)
- oct-1 (Organic cation transporter 1): implicated via orthology, IEA based on SLC22A5 (Hsa)
- oct-2 (Major facilitator superfamily (MFS) profile domain-containing protein): implicated via orthology, IEA based on SLC22A5 (Hsa)
- pbrm-1 (Bromo domain-containing protein;HMG box domain-containing protein): marker via orthology, IEA based on PBRM1 (Hsa)
- pgp-1 (Multidrug resistance protein pgp-1): implicated via orthology, IEA based on ABCB1 (Hsa)
- pgp-12 (P-GlycoProtein related): implicated via orthology, IEA based on ABCB1 (Hsa)
- pgp-14 (P-glycoprotein 14): implicated via orthology, IEA based on ABCB1 (Hsa)
- pgp-2 (ABC-type xenobiotic transporter): implicated via orthology, IEA based on ABCB1 (Hsa)
- pgp-3 (Multidrug resistance protein pgp-3): implicated via orthology, IEA based on ABCB1 (Hsa)
- pgp-4 (P-GlycoProtein related): implicated via orthology, IEA based on ABCB1 (Hsa)
- pgp-5 (P-GlycoProtein related): implicated via orthology, IEA based on ABCB1 (Hsa)
- pgp-6 (P-GlycoProtein related): implicated via orthology, IEA based on ABCB1 (Hsa)
- pgp-7 (P-GlycoProtein related): implicated via orthology, IEA based on ABCB1 (Hsa)
- pgp-8 (P-GlycoProtein related): implicated via orthology, IEA based on ABCB1 (Hsa)
- pgp-9 (P-GlycoProtein related): implicated via orthology, IEA based on ABCB1 (Hsa)
- poml-1 (PON (paraoxonase) and MEC-6 Like): marker via orthology, IEA based on PON3 (Hsa)
- poml-2 (Arylesterase): marker via orthology, IEA based on PON1 (Hsa), PON3 (Hsa)
- poml-3 (SMP-30/Gluconolactonase/LRE-like region domain-containing protein): marker via orthology, IEA based on PON1 (Hsa), PON3 (Hsa)
- poml-4 (Arylesterase): marker via orthology, IEA based on PON1 (Hsa), PON3 (Hsa)
- ptpn-22 (Protein-tyrosine-phosphatase): implicated via orthology, IEA based on PTPN22 (Hsa)
- smf-1 (NRAMP-like transporter smf-1): implicated via orthology, IEA based on SLC11A1 (Hsa)
- smf-2 (NRAMP-like transporter smf-2): implicated via orthology, IEA based on SLC11A1 (Hsa)
- smf-3 (NRAMP-like transporter smf-3): implicated via orthology, IEA based on SLC11A1 (Hsa)
- sta-1 (Signal transducer and activator of transcription 1): implicated via orthology, IEA based on STAT3 (Hsa)
- T19C3.5 (LBP/BPI/CETP family protein): implicated via orthology, IEA based on BPI (Hsa)
- T22F7.1 (Major facilitator superfamily (MFS) profile domain-containing protein): implicated via orthology, IEA based on SLC22A5 (Hsa)
- ugt-37 (glucuronosyltransferase): implicated via orthology, IEA based on UGT1A1 (Hsa)
- ugt-39 (glucuronosyltransferase): implicated via orthology, IEA based on UGT1A1 (Hsa)
- ugt-40 (glucuronosyltransferase): implicated via orthology, IEA based on UGT1A1 (Hsa)
- ugt-41 (glucuronosyltransferase): implicated via orthology, IEA based on UGT1A1 (Hsa)
- ugt-42 (glucuronosyltransferase): implicated via orthology, IEA based on UGT1A1 (Hsa)
- ugt-52 (glucuronosyltransferase): implicated via orthology, IEA based on UGT1A1 (Hsa)
- ugt-61 (UDP-glucuronosyltransferase): implicated via orthology, IEA based on UGT1A1 (Hsa)
- ugt-62 (UDP-glucuronosyltransferase): implicated via orthology, IEA based on UGT1A1 (Hsa)
- unc-105 (Degenerin-like protein unc-105): marker via orthology, IEA based on Scnn1a (Rno), Scnn1b (Rno)
- unc-8 (Degenerin unc-8): marker via orthology, IEA based on Scnn1a (Rno), Scnn1b (Rno)
- ver-1 (Protein ver-1): marker via orthology, IEA based on KDR (Hsa)
- ver-3 (Tyrosine-protein kinase receptor ver-3): marker via orthology, IEA based on KDR (Hsa)
- ver-4 (Tyrosine-protein kinase receptor ver-4): marker via orthology, IEA based on KDR (Hsa)
- W01C8.5 (DM13 domain-containing protein): marker via orthology, IEA based on THBD (Hsa)
- ZC513.2 (Lipid-binding serum glycoprotein C-terminal domain-containing protein): implicated via orthology, IEA based on BPI (Hsa)

Further genes annotated to more specific terms (2):
- tol-1 (TIR domain-containing protein)
- srp-8 (Serpin domain-containing protein)
